Organism: Homo sapiens
Source: RegNetwork

Targets (494):
AATF ABHD4 ACP2 ACVR1B ADAM12 ADAMTS3 ADIPOR1 AKT1 AKT2 AKT3 ALG13 ANGPT2 ANKRD28 ANKRD44 APOLD1 AR ARHGAP35 ARHGAP5 ARHGEF17 ARL6 ATF7 ATP6V1B1 AZI2 BABAM1 BACH2
BANK1 BCL10 BCL9L BCOR BDNF BRD3 BSCL2 BTF3L4 BTG1 C1QTNF3 CACHD1 CACNA1D CACNA1E CACNA1G-AS1 CACNG6 CADPS CAMTA1 CASK CCDC112 CCDC92 CCDC97 CD2AP CD44 CDH16 CDKN1B
CDKN2C CEBPB CENPI CEP83-DT CEP95 CHRFAM7A CIRSR CLASP2 CLVS2 CNNM3 COL5A2 COQ3 CPN1 CREB5 CREBBP CREBRF CRIM1 CSGALNACT1 CSNK1G1 CTNNB1 CTXN3 CXCR4 CXXC4 DACH1 DACH2
DCTN4 DCTN5 DCX DDAH1 DDB1 DHDDS DHH DIABLO DIAPH3 DIP2C-AS1 DLEU2 DLGAP1 DLL1 DLX6-AS1 DMKN DMRTB1 DNAJC6 DOLK DPYD DPYSL4 DUSP4 DYNLRB2 DYRK1A E2F3 EARS2
EDN1 EFNA1 EGLN2 EGR1 EIF4EBP2 EIF4G1 ELAVL4 EML1 EML2 ERCC5 ERMN ESR1 ETV5 EVA1A FABP12 FABP4 FAM131B FAM53C FAM8A1 FATE1 FBP1 FBP2 FBXO3 FHL2 FKBP7
FLI1 FLJ46284 FMN1 FNIP1 FOXG1 FOXP1 FOXP2 FOXRED1 FRMD6-AS1 FRMD8 FSD2 FSHB G6PC1 G6PC2 GABARAP GABPA GATA3-AS1 GCAT GFI1B GFOD2 GLCCI1 GMNC GNA13 GNAO1-AS1 GNRH1
GPR52 GRB2 GSK3B GSX2 H2BC5 HARBI1 HBP1 HELZ HEPACAM2 HEXIM1 HHIP-AS1 HIVEP2 HNF4A HOXA1 HOXA10 HOXA11-AS HOXA5 HOXB1 HOXB3 HOXC4 HOXC5 HOXC6 HOXD8 HSH2D HYOU1
ICA1 ID2 IFT43 IGF1R IGFBP1 IL16 IL1RAPL1 IL21 IL6 INHBA INSR IRF4 IRS2 IRS4 IRX3 IRX4 ITGB7 ITPKB JADE2 JAG1 KANSL1-AS1 KC6 KCNIP2 KHNYN KIAA0040
KIF20A KIZ KLF2 KLHDC2 LGI1 LHB LHX6 LIFR LINC00200 LINC00299 LINC00477 LINC01102 LINC01126 LINC01551 LINC01619 LINC01622 LINC02363 LINC02579 LINGO1-AS1 LMNA LMO3 LMO4 LNX1 LOC100128164 LOC100130899
LOC100287010 LOC100288748 LOC100507346 LOC283856 LPP LRRC8B LUZP1 LYSET MAFF MAGI2-AS3 MARCHF1 MARK3 MAT1A MBD2 MDGA1 MDH1 MED13 MGC27345 MILIP MIR103A1 MIR122 MIR125B1 MIR125B2 MIR1260B MIR137
MIR137HG MIR17 MIR17HG MIR181C MIR181D MIR18A MIR199B MIR19A MIR19B1 MIR20A MIR2682 MIR3064 MIR30B MIR30C1 MIR30C2 MIR3154 MIR3175 MIR3591 MIR3663 MIR3919 MIR424 MIR4503 MIR4708 MIR503 MIR503HG
MIR542 MIR548AO MIR548F3 MIR5580 MIR5584 MIR92A1 MIR99AHG MLH3 MLLT6 MME MORC1 MOV10 MRPL46 MRPS18C MS4A5 MSMP MSX2 MTX1 MTX2 MXI1 NANOS3 NDUFV1 NEBL NEDD4L NEK7
NEUROG3 NFATC1 NHSL1 NIPBL-DT NKX6-1 NLK NOG NOL4 NUBPL OR10J5 OR4D11 OR52B4 OR5M1 OR5M10 OR5M11 OR5M9 OSBPL5 OSBPL6 OTP OTUD7B OTX2 PAGR1 PAK1 PAN3-AS1 PANK1
PATZ1 PCBP1-AS1 PCDH11X PCDH11Y PCGF5 PCK1 PCK2 PCNX1 PDCD4-AS1 PDE1B PDE4D PDGFA PDGFB PDZD7 PFDN6 PHACTR2 PHF21B PIGC PIGS PIK3CA PITPNC1 PKD1L1-AS1 PLXNC1 PODXL2 POLG2
PPARG PPARGC1A PPP1R3A PPP2CA PRDM1 PRDM2 PRKAG1 PRL PROX1 PRPSAP2 PTPN3 PTPRD PTTG1 PURPL RAB22A RABGAP1L RAD21-AS1 RAG1 RAPGEF6 RARA RBM5-AS1 RETREG2 RFX3 RICTOR RIN2
RNF227 RNU6ATAC RPS17 RPS28 RTL3 RUNX1T1 RXRA RYBP SATB2 SCGB3A1 SCHIP1 SCML1 SEMA3E SEMA4C SEPTIN5 SESN1 SETBP1 SFR1 SGSM2 SH3D19 SIRT1 SKIDA1 SLAMF9 SLC25A14 SLC25A31
SLC25A39 SLC26A6 SLC37A3 SLC38A3 SLC39A10 SLC48A1 SLITRK2 SMAD3 SMAD4 SMC3 SMR3A SNIP1 SNORA23 SNORD96B SOD3 SOX5 SPSB3 SQSTM1 SRC STT3A SUMO1P1 SZT2 TAF2 TAMM41 TAS2R38
TBC1D15 TBC1D17 TBC1D8 TBX4 TCF15 TCP11L2 TEDC2 TFAP2D TFAP4 TFB2M TFDP2 TGIF1 THRA THRB TIAM1 TIPE3 TLE3 TLL1 TLX1NB TMEM140 TMEM207 TMEM47 TMEM50A TMPRSS11F TNFSF10
TOR1AIP2 TP53I11 TRAPPC13 TRERF1 TRMT2A TSHZ1 TSPAN4 TTC21B-AS1 TTC36 TTYH2 TXNIP UBALD1 UBAP2L UBXN10 ULK4P1 ULK4P2 ULK4P3 UNC5A USP19 VAMP3 VAMP5 VAPB VCAN VEZT WIPI2
WNT2B YPEL5 YWHAG YWHAZ ZBED6 ZBTB16 ZBTB20 ZC3H11A ZCCHC8 ZDHHC17 ZEB2-AS1 ZFX-AS1 ZHX2 ZMAT4 ZMIZ1-AS1 ZNF366 ZNF395 ZNF609 ZWILCH

Regulator: FOXO1 (forkhead box O1)
